Organism: Homo sapiens
Source: Rat Genome Database disease ontology annotations
Evidence codes: IAGP association of genotype and phenotype

Genes annotated directly (1):
- SPTSSA (serine palmitoyltransferase small subunit A): IAGP from OMIM; IAGP from ClinVar PMID:36718090

Disease: hereditary spastic paraplegia 90A
A hereditary spastic paraplegia characterized by motor impairment and progressive lower limb spasticity that has material basis in heterozygous mutation in the SPTSSA gene on chromosome 14q13.1.
Identifier: DOID:0070459
Synonyms: autosomal dominant spastic paraplegia 90A; SPG90A
Parent terms: is a autosomal dominant disease; is a hereditary spastic paraplegia
